Organism: Homo sapiens
Source: Harmonizome dataset DGIdb Drug Targets 2026
Set type: drug
Association: protein-drug associations by data aggregation and curation
Measurement: association by data aggregation

Genes (13):
- ALOX15B (arachidonate 15-lipoxygenase type B)
- HIF1A (hypoxia inducible factor 1 subunit alpha)
- ALOX15 (arachidonate 15-lipoxygenase)
- BAZ2B (bromodomain adjacent to zinc finger domain 2B)
- HSD17B10 (hydroxysteroid 17-beta dehydrogenase 10)
- CYP2C9 (cytochrome P450 family 2 subfamily C member 9)
- CYP2C19 (cytochrome P450 family 2 subfamily C member 19)
- VDR (vitamin D receptor)
- CYP1A2 (cytochrome P450 family 1 subfamily A member 2)
- CYP2D6 (cytochrome P450 family 2 subfamily D member 6 (gene/pseudogene))
- NFE2L2 (NFE2 like bZIP transcription factor 2)
- EHMT2 (euchromatic histone lysine methyltransferase 2)
- CYP3A4 (cytochrome P450 family 3 subfamily A member 4)

Set: E324
Link: https://dgidb.org/results?searchType=drug&searchTerms=E324
